Organism: Mus musculus
Source: Mouse Genome Informatics, Mammalian Phenotype annotations of single-gene genotypes
Further genes annotated only to more specific terms: 1548

Genes whose perturbation gives this phenotype (92):
- Mcm3 (minichromosome maintenance complex component 3): Mcm3<Gt(RRR002)Byg>/Mcm3<+> PMID:20838603; Mcm3<tm1.1Geno>/Mcm3<tm1.1Geno> PMID:26456157
- Slc40a1 (solute carrier family 40 (iron-regulated transporter), member 1): Slc40a1<ffe>/Slc40a1<+> PMID:17289807
- Pklr (pyruvate kinase liver and red blood cell): Pklr<char4>/Pklr<char4> PMID:14595440; Pklr<slc>/Pklr<slc> PMID:23078545
- Spta1 (spectrin alpha, erythrocytic 1): Spta1<sph-ha>/Spta1<sph-ha>; Spta1<sph-2Bc>/Spta1<sph-2Bc> PMID:6234993; Spta1<sph-Dem>/Spta1<sph-Dem> PMID:10772878; 5 more
- Bnip3l (BCL2/adenovirus E1B interacting protein 3-like): Bnip3l<Gt(XT0573)Wtsi>/Bnip3l<Gt(XT0573)Wtsi> PMID:18454133; Bnip3l<tm1Ney>/Bnip3l<tm1Ney> PMID:18048346; Bnip3l<tm1.1Gwd>/Bnip3l<tm1.1Gwd> PMID:17420462
- Ttc7 (tetratricopeptide repeat domain 7): Ttc7<hea>/Ttc7<hea> PMID:6678340; Ttc7<hea>/Ttc7<hea> PMID:15155459; Ttc7<fsn-Jic>/Ttc7<fsn-Jic> PMID:16093647
- Tmod1 (tropomodulin 1): Tmod1<tm1Sung>/Tmod1<tm1Sung> PMID:12543641
- Kit (Kit proto-oncogene receptor tyrosine kinase): Kit<Mhdasco1>/Kit<Mhdasco1> PMID:17612398; Kit<Mhdasco5>/Kit<Mhdasco5> PMID:17612398; Kit<Whc1>/Kit<Whc1> PMID:17612398; 1 more
- Pdgfrb (platelet derived growth factor receptor, beta polypeptide): Pdgfrb<tm1Sor>/Pdgfrb<tm1Sor> PMID:7958864; Pdgfrb<tm2Sor>/Pdgfrb<tm2Sor> PMID:7958864
- Mcm6 (minichromosome maintenance complex component 6): Mcm6<Gt(YHD248)Byg>/Mcm6<+> PMID:20838603
- Ank1 (ankyrin 1, erythroid): Ank1<nb>/Ank1<nb> PMID:1832936; Ank1<nb>/Ank1<+> PMID:1832936; Ank1<Rbc2>/Ank1<Rbc2> PMID:19179303; 7 more
- Dkc1 (dyskeratosis congenita 1, dyskerin): Dkc1<tm1Ppp>/Dkc1<+> PMID:12522253
- Rbm38 (RNA binding motif protein 38): Rbm38<tm1.1Xch>/Rbm38<tm1.1Xch> PMID:25512531
- Fbxl5 (F-box and leucine-rich repeat protein 5): Fbxl5<Gt(OST386421)Lex>/Fbxl5<+> PMID:23135277
- Hbb (hemoglobin beta chain complex): Hbb<d3th>/Hbb<d3th> PMID:6313205; Hbb<tm1Unc>/Hbb<tm1Unc> PMID:8475058; Hbb<tm2Unc>/Hbb<+> PMID:9490703
- Plvap (plasmalemma vesicle associated protein): Plvap<tm1e(EUCOMM)Hmgu>/Plvap<tm1e(EUCOMM)Hmgu> PMID:22782339
- Ulk1 (unc-51 like kinase 1): Ulk1<tm1.1Thsn>/Ulk1<tm1.1Thsn> PMID:18539900
- Mcm2 (minichromosome maintenance complex component 2): Mcm2<tm1(cre/ERT2)Scpr>/Mcm2<tm1(cre/ERT2)Scpr> PMID:17717065; Mcm2<Gt(AB0178)Wtsi>/Mcm2<+> PMID:20838603
- Hba (hemoglobin alpha chain complex): Hba<tm1Paz>/Hba<tm1Paz> PMID:7550311; Hba<tm1Ney>/Hba<tm1Ney> PMID:12920035
- G6pdx (glucose-6-phosphate dehydrogenase X-linked): G6pdx<a-m1Neu>/Y PMID:14751857
- Elovl4 (ELOVL fatty acid elongase 4): Elovl4<tm1Kzh>/Elovl4<tm1Kzh> PMID:17254625
- Prkg1 (protein kinase, cGMP-dependent, type I): Prkg1<tm2.1Naw>/Prkg1<tm2.1Naw> PMID:18443297
- Gypa (glycophorin A): Gypa<tm1Skmz>/Gypa<tm1Skmz> PMID:12940824
- Adamts3 (ADAM metallopeptidase with thrombospondin type 1 motif 3): Adamts3<tm1.2Itl>/Adamts3<tm1.2Itl> PMID:26446156
- Rgsc930: Rgsc930/Rgsc930<+>
- Steap3 (STEAP family member 3): Steap3<tm1.1Mdf>/Steap3<tm1.1Mdf> PMID:16227996
- Cdk6 (cyclin dependent kinase 6): Cdk6<tm1Bbd>/Cdk6<tm1Bbd> PMID:15315761
- Epor (erythropoietin receptor): Epor<tm1Cos>/Epor<tm1Cos> PMID:8566749
- Lpin2 (lipin 2): Lpin2<tm1Reue>/Lpin2<tm1Reue> PMID:22908270
- Ldha (lactate dehydrogenase A): Ldha<a-m1Neu>/Ldha<a-m1Neu> PMID:3595765
- Ccne1 (cyclin E1): Ccne1<tm1Clur>/Ccne1<tm1Clur> PMID:18559482
- Hamp (hepcidin antimicrobial peptide): Hamp<tm1Svl>/Hamp<tm1Svl> PMID:16574947
- Man2a1 (mannosidase 2, alpha 1): Man2a1<tm1Jxm>/Man2a1<tm1Jxm> PMID:9230311
- Gimap5 (GTPase, IMAP family member 5): Gimap5<tm1Wlr>/Gimap5<tm1Wlr> PMID:18796632
- Dnm2 (dynamin 2): Dnm2<Rbc12>/Dnm2<+> PMID:28466468
- Ep300 (E1A binding protein p300): Ep300<tm1Pkb>/Ep300<tm1Pkb> PMID:12384703
- Eif2ak1 (eukaryotic translation initiation factor 2 alpha kinase 1): Eif2ak1<tm1Jjch>/Eif2ak1<tm1Jjch> PMID:11726526
- Mcm4 (minichromosome maintenance complex component 4): Mcm4<chaos3>/Mcm4<chaos3> PMID:17143284; Mcm4<Gt(RRE056)Byg>/Mcm4<+> PMID:20838603
- Anxa7 (annexin A7): Anxa7<tm1Ngl>/Anxa7<tm1Ngl> PMID:12925238
- Sptb (spectrin beta, erythrocytic): Sptb<m1Jus>/Sptb<m1Jus>; Sptb<ja>/Sptb<ja> PMID:10772878
- Foxp3 (forkhead box P3): Foxp3<sf>/Y PMID:2053595; Foxp3<sf>/Y PMID:2320565
- Slc20a1 (solute carrier family 20, member 1): Slc20a1<tm1Lbek>/Slc20a1<tm1Lbek> PMID:20161774
- Ireb2 (iron responsive element binding protein 2): Ireb2<tm1Mwh>/Ireb2<tm1Mwh> PMID:15956281; Ireb2<tm1.2Mwh>/Ireb2<tm1.2Mwh> PMID:16283625
- Prdx2 (peroxiredoxin 2): Prdx2<tm1Yu>/Prdx2<tm1Yu> PMID:12586629
- Rgsc919: Rgsc919/Rgsc919<+>
- Slc11a2 (solute carrier family 11 (proton-coupled divalent metal ion transporters), member 2): Slc11a2<tm1Nca>/Slc11a2<tm1Nca> PMID:15849611
- Blm (Bloom syndrome, RecQ like helicase): Blm<tm3Ches>/Blm<tm3Ches> PMID:14642567; Blm<tm1Ches>/Blm<tm1Ches> PMID:9808625
- Klf1 (Kruppel-like transcription factor 1 (erythroid)): Klf1<tm1Sho>/Klf1<tm1Sho> PMID:7753195; Klf1<Nan>/Klf1<+> PMID:19409822
- Sin3b (transcriptional regulator, SIN3B (yeast)): Sin3b<tm1.2Rdp>/Sin3b<tm1.2Rdp> PMID:18332431
- Pfdn1 (prefoldin 1): Pfdn1<Gt(GTR1.3)1Rul>/Pfdn1<Gt(GTR1.3)1Rul> PMID:18566413
- Lgmn (legumain): Lgmn<tm1Ihn>/Lgmn<tm1Ihn> PMID:19106291
- Cpox (coproporphyrinogen oxidase): Cpox<Rbc16>/Cpox<+> PMID:28600349
- Hba-x (hemoglobin X, alpha-like embryonic chain in Hba complex): Hba-x<tm1Led>/Hba-x<tm1Led> PMID:9242562
- Prkag1 (protein kinase, AMP-activated, gamma 1 non-catalytic subunit): Prkag1<tm1.2Mfor>/Prkag1<tm1.2Mfor> PMID:20881209
- Ptch2 (patched 2): Ptch2<tm1Dgen>/Ptch2<tm1Dgen>
- Tcim (transcriptional and immune response regulator): Tcim<tm1Icle>/Tcim<tm1Icle> PMID:24937306
- Epb42 (erythrocyte membrane protein band 4.2): Epb42<tm1Llp>/Epb42<tm1Llp> PMID:10359562
- Smap1 (small ArfGAP 1): Smap1<tm1.1Sata>/Smap1<tm1.1Sata> PMID:23434593
- Tmprss6 (transmembrane serine protease 6): Tmprss6<tm1Otin>/Tmprss6<tm1Otin> PMID:18523150; Tmprss6<tm1Dgen>/Tmprss6<tm1Dgen> PMID:20200349
- Ppp1r15b (protein phosphatase 1, regulatory subunit 15B): Ppp1r15b<tm1Dron>/Ppp1r15b<tm1Dron> PMID:19181853
- Heph (hephaestin): Heph<sla>/Heph<sla>
- Gata3 (GATA binding protein 3): Gata3<tm1Jeng>/Gata3<tm1Jeng> PMID:7550312
- Add2 (adducin 2): Add2<tm1Llp>/Add2<tm1Llp> PMID:19425068
- Runx1 (runt related transcription factor 1): Runx1<tm2.1Gss>/Runx1<tm2.1Gss> PMID:23823022
- Hba-a1 (hemoglobin alpha, adult chain 1): Hba-a1<tm1Led>/Hba-a1<tm1Led> PMID:9242562; Hba-a1<tm1Led>/Hba-a1<+> PMID:9242562
- Rb1 (RB transcriptional corepressor 1): Rb1<tm1Brd>/Rb1<tm1Brd> PMID:1406932; Rb1<tm1Mlh>/Rb1<tm1Mlh> PMID:1406937; Rb1<tm2Mlh>/Rb1<tm2Mlh> PMID:1406937; 1 more
- Asl (argininosuccinate lyase): Asl<tm1Brle>/Asl<tm1Brle> PMID:22081021
- Ahsp (alpha hemoglobin stabilizing protein): Ahsp<tm1.1Mjwe>/Ahsp<tm1.1Mjwe> PMID:15545996; Ahsp<tm1Mjwe>/Ahsp<tm1Mjwe> PMID:15545996
- Fermt3 (fermitin family member 3): Fermt3<tm1Ref>/Fermt3<tm1Ref> PMID:18662549
- Nmnat3 (nicotinamide nucleotide adenylyltransferase 3): Nmnat3<Gt(3020)Tgen>/Nmnat3<Gt(3020)Tgen> PMID:24739386
- Add1 (adducin 1): Add1<tm1Llp>/Add1<tm1Llp> PMID:18723693
- Prdx1 (peroxiredoxin 1): Prdx1<tm1Rave>/Prdx1<tm1Rave> PMID:12891360; Prdx1<flro>/Prdx1<flro>
- Exoc6 (exocyst complex component 6): Exoc6<hbd>/Exoc6<hbd> PMID:16289749
- Hk1 (hexokinase 1): Hk1<dea>/Hk1<dea> PMID:11783948
- Ppp1r15a (protein phosphatase 1, regulatory subunit 15A): Ppp1r15a<tm1.1Ajf>/Ppp1r15a<tm1.1Ajf> PMID:16478986
- Fech (ferrochelatase): Fech<m1Pas>/Fech<m1Pas> PMID:1939658
- Tspan33 (tetraspanin 33): Tspan33<tm1Stsa>/Tspan33<tm1Stsa> PMID:17158226
- Epb41 (erythrocyte membrane protein band 4.1): Epb41<tm1Cnby>/Epb41<tm1Cnby> PMID:9927493
- Mcm7 (minichromosome maintenance complex component 7): Mcm7<Gt(YTA285)Byg>/Mcm7<+> PMID:20838603
- Ciapin1 (cytokine induced apoptosis inhibitor 1): Ciapin1<tm1Yzka>/Ciapin1<tm1Yzka> PMID:14970183
- Slc4a1 (solute carrier family 4 (anion exchanger), member 1): Slc4a1<tm1Llp>/Slc4a1<tm1Llp> PMID:8808627; Slc4a1<l11Jus51>/Slc4a1<l11Jus51> PMID:12955145; Slc4a1<tm1Ahc>/Slc4a1<tm1Ahc> PMID:8841202; 2 more
- Tmcc2 (transmembrane and coiled-coil domains 2): Tmcc2<em1Tar>/Tmcc2<em1Tar> PMID:35563652
- Jak2 (Janus kinase 2): Jak2<tm1.1Jlvl>/Jak2<tm1.1Jlvl> PMID:20472827
- Cdk5rap2 (CDK5 regulatory subunit associated protein 2): Cdk5rap2<an>/Cdk5rap2<an> PMID:4596202
- Smarca4 (SWI/SNF related, matrix associated, actin dependent regulator of chromatin, subfamily a, member 4): Smarca4<enu1>/Smarca4<tm1Mag> PMID:16287714
- Atp4a (ATPase, H+/K+ exchanging, gastric, alpha polypeptide): Atp4a<m1Btlr>/Atp4a<m1Btlr> PMID:21976678
- Prkab1 (protein kinase, AMP-activated, beta 1 non-catalytic subunit): Prkab1<tm1b(KOMP)Wtsi>/Prkab1<tm1b(KOMP)Wtsi> PMID:27666489
- Gpi1 (glucose-6-phosphate isomerase 1): Gpi1<b-m1Neu>/Gpi1<b-m1Neu> PMID:8417789; Gpi1<b-m2Neu>/Gpi1<b-m2Neu> PMID:8417789
- Myb (Myb proto-oncogene, transcription factor): Myb<boo>/Myb<boo> PMID:20610815
- Adamts13 (ADAM metallopeptidase with thrombospondin type 1 motif 13): Adamts13<tm1Dgi>/Adamts13<tm1Dgi> PMID:16200209
- Scarb1 (scavenger receptor class B, member 1): Scarb1<tm1Kri>/Scarb1<tm1Kri> PMID:11861300
- Ggct (gamma-glutamyl cyclotransferase): Ggct<em1.2Smoc>/Ggct<em1.2Smoc> PMID:34409610

Phenotype: abnormal erythrocyte morphology
any structural anomaly of a mature red blood cell, an ennucleate biconcave disk about 7 micrometers in diameter that contains hemoglobin confined within a lipid membrane; it is the major cellular element of the circulating blood and transports oxygen as its principal function
Identifier: MP:0002447
Synonyms: abnormal red blood cell morphology; abnormal red corpuscle morphology
Parent terms: is a abnormal blood cell morphology; is a abnormal erythroid lineage cell morphology
Child terms with annotated genes: abnormal mean corpuscular volume (514); abnormal erythropoiesis (128); macrocytosis (20); echinocytosis (7); abnormal erythrocyte cell number (475); abnormal hemoglobin (960); abnormal hematocrit (428); anisopoikilocytosis (21); poikilocytosis (34); spherocytosis (14); microcytosis (24); hyperchromasia (6); polychromatophilia (34); elliptocytosis (1); abnormal red blood cell deformability (3); abnormal red blood cell distribution width (342); stomatocytosis (5); leptocytosis (8); dacryocytosis (3); acanthocytosis (13); increased number of Howell-Jolly bodies (11); increased siderocyte number (1); increased number of Heinz bodies (6); increased erythrocyte protoporphyrin level (10); abnormal fetal derived definitive erythrocyte morphology (10); abnormal erythrocyte magnesium level (3); abnormal erythrocyte potassium level (1); abnormal erythrocyte ion content (1); abnormal nucleated erythrocyte cell number (48)
